Organism: Rattus norvegicus
Source: Rat Genome Database disease ontology annotations
Evidence codes: ISO sequence orthology; ISS sequence or structural similarity

Genes annotated directly (5):
- Clpp (caseinolytic mitochondrial matrix peptidase proteolytic subunit): ISS from MouseDO
- Hars2 (histidyl-tRNA synthetase 2, mitochondrial): ISO from ClinVar PMID:21464306
- Lars2 (leucyl-tRNA synthetase 2, mitochondrial): ISO from ClinVar PMID:23541342
- Hsd17b4 (hydroxysteroid (17-beta) dehydrogenase 4): ISO from ClinVar PMID:10400999
- Twnk (twinkle mtDNA helicase): ISO from ClinVar PMID:25355836

Further genes annotated to more specific terms (6):
- Dap3 (death associated protein 3)
- Eral1 (Era-like 12S mitochondrial rRNA chaperone 1)
- Fbn1 (fibrillin 1)
- Fshr (follicle stimulating hormone receptor)
- Gpn2 (GPN-loop GTPase 2)
- Mrpl49 (mitochondrial ribosomal protein L49)

Disease: Perrault syndrome
A syndrome that is characterized by sensorineural hearing loss and ovarian failure.
Identifier: DOID:0050857
Parent terms: is a autosomal recessive disease; is a gonadal dysgenesis; is a syndrome; is a Deafness
Child terms with annotated genes: Perrault syndrome 7 (1); Perrault syndrome 2 (1); Perrault syndrome 6 (1); Perrault Syndrome 5 (1); Perrault Syndrome 3 (1); Perrault Syndrome 1 (7); Perrault Syndrome 4 (1)
